# structural constituent of nuclear pore

Organism: Canis lupus familiaris
Source: Gene Ontology annotations
Aspect: molecular function
Evidence codes: IBA biological aspect of ancestor; IEA electronic annotation

The action of a molecule that contributes to the structural integrity of the nuclear pore complex, a protein-lined channel in the nuclear envelope that allows the transfer of macromolecules.

Genes annotated directly: enables, IEA (5):
- NUP93 (nucleoporin 93)
- NUP58 (nucleoporin 58)
- NUP62CL (nucleoporin 62 C-terminal like)
- NUP54 (nucleoporin 54)
- NUP88 (nucleoporin 88)

Genes annotated directly: enables, IEA; IBA (7):
NUP107 NUP133 NUP155 NUP188 NUP35 NUP62 NUP98

Genes annotated directly: enables, IBA; IEA (7):
- NUP153 (nucleoporin 153)
- NUP160 (nucleoporin 160)
- NUP205 (nucleoporin 205)
- NUP214 (nucleoporin 214)
- NUP85 (nucleoporin 85)
- POM121C (POM121 transmembrane nucleoporin C)
- TPR (translocated promoter region, nuclear basket protein)

Identifier: GO:0017056
Synonyms: nucleocytoplasmic transporter activity
Parent terms: is a structural molecule activity
